Organism: Homo sapiens
Source: miEAA, miRPathDB GO Biological process mature

microRNAs (2):
hsa-miR-433-5p hsa-miR-7114-5p

microRNA set: dicarboxylic acid metabolic process
